# cellular response to hydrostatic pressure (GO:0071464)

Organism: Homo sapiens
Source: miEAA, GO Annotations indirect mature

microRNAs (18):
hsa-miR-1-3p, hsa-miR-106b-5p, hsa-miR-10b-5p, hsa-miR-124-3p, hsa-miR-139-5p, hsa-miR-148b-3p, hsa-miR-155-5p, hsa-miR-17-5p, hsa-miR-19a-3p, hsa-miR-203a-3p, hsa-miR-21-5p, hsa-miR-26b-5p, hsa-miR-335-5p, hsa-miR-373-3p, hsa-miR-375-3p, hsa-miR-422a, hsa-miR-490-5p, hsa-miR-93-5p
